Organism: Homo sapiens
Source: DSigDB
Evidence: approved drug, PubChem bioassay activity

Targets (2):
- TDP1 (tyrosyl-DNA phosphodiesterase 1): Potency 18.8375 uM
- ESR1 (estrogen receptor 1): Potency 11.8832 uM

Compound: Hydergine
